Diabetes Mellitus, Type 1
Homo sapiens, Harmonizome dataset CTD Gene-Disease Associations

Link: http://ctdbase.org/detail.go?type=disease&acc=MESH:D003922
Set type: disease
Association: gene-disease associations by manual literature curation
Measurement: association by literature curation

Genes (185):
HP, GLIS3, BACH2, SLC11A1, SLC29A3, CAT, NOS3, IL10, IL19, PAX4, CD69, CRP, IL2RA, CHRM2, KCNJ11, NOS1, CCL20, FOXP3, IFNG, CLEC16A, TNF, CASP12, IGF1, INS, HSD11B2,
AIFM1, C1QTNF6, OAS1, SH2B3, CTSH, IL27, ABCC8, STAT3, IL20, PTPN22, HLA-DQB1, DDIT3, HNF1A, ITPR3, FGF21, CP, PRKCQ, CALR, PRKCA, EPO, NGF, EDN1, NPPB, SOD2, G6PD,
XDH, TGFB1, CD14, IL1B, BCL2L1, SOD1, FN1, MAPK3, FAS, SLC2A2, IL2, MAPK1, GPX1, BCL2, CYBA, BAD, SPP1, APOE, HMOX1, UCP1, CASP9, PPARG, PINK1, NOS2, S100B,
PRKAA1, MYH7, PRODH, GSTM1, ACTB, CD44, APP, VEGFA, EGR1, NOX4, B2M, IL12B, PRKCD, GRB2, NOX1, CYP2E1, ITGB2, MPO, HSPD1, ABCC1, SFTPB, NOX3, ALAD, SOD3, BIRC3,
PPARA, BMP6, SRC, EDNRA, LEP, TGFBR2, BAX, ATP2A2, MYH6, SP7, S100A8, GSR, CASP3, VIM, CCL2, E2F8, FASLG, SKA1, JAK2, KLF2, TFRC, RETN, BMP7, PPARGC1A, IRS1,
RRM2, IL6, DSEL, ODC1, PDIA4, SLC2A4, EDNRB, GPX3, RELA, SOX9, KLF5, TGFB2, CDH1, EIF4EBP1, MYC, HLF, ATF6, SNCA, PCK1, SERPINH1, AGTR1, CRELD2, LCN2, CSF1, BTG2,
LTF, ATF4, CD38, PTGS2, PLD1, CAV1, CXCL9, MRPS7, TXNRD1, SHE, ACO2, UCP2, MMP3, TP53, TBX15, HSD17B12, PDX1, ALDH2, CD80, EIF2AK1, ERO1A, AKT1, BDNF, TAGLN2, BMPR2,
ABCC4, PLN, EIF4G1, CCL5, CEL, CNN3, CASP8, NAMPT, PRDX6, IGFBP3
